# extrinsic component of endoplasmic reticulum membrane (GO:0042406)

Organism: Homo sapiens
Source: miEAA, GO Annotations indirect mature

microRNAs (71):
hsa-miR-6888-3p, hsa-miR-6758-5p, hsa-miR-24-3p, hsa-miR-6771-5p, hsa-miR-766-5p, hsa-miR-296-3p, hsa-miR-1286, hsa-miR-6750-5p, hsa-miR-6847-3p, hsa-miR-6811-5p, hsa-miR-575, hsa-miR-4755-3p, hsa-miR-2355-3p, hsa-miR-3928-3p, hsa-miR-4722-5p, hsa-miR-4533, hsa-miR-3173-3p, hsa-miR-5693, hsa-miR-4676-5p, hsa-miR-4747-5p, hsa-miR-676-3p, hsa-miR-214-5p, hsa-miR-3922-5p, hsa-miR-6811-3p, hsa-miR-6514-3p,
hsa-miR-576-5p, hsa-miR-194-3p, hsa-miR-8062, hsa-miR-425-3p, hsa-miR-6822-5p, hsa-miR-4710, hsa-miR-4753-5p, hsa-miR-3934-3p, hsa-miR-15b-3p, hsa-miR-335-5p, hsa-miR-6858-3p, hsa-miR-423-3p, hsa-miR-6823-5p, hsa-miR-6783-5p, hsa-miR-16-5p, hsa-miR-4284, hsa-miR-4310, hsa-miR-186-5p, hsa-miR-6768-3p, hsa-miR-873-5p, hsa-miR-6746-5p, hsa-miR-7977, hsa-miR-6847-5p, hsa-miR-29a-5p, hsa-miR-3915,
hsa-miR-552-3p, hsa-miR-3194-5p, hsa-miR-7157-5p, hsa-miR-5692a, hsa-miR-455-3p, hsa-miR-5196-5p, hsa-miR-4518, hsa-miR-6511b-5p, hsa-miR-125a-3p, hsa-miR-3120-5p, hsa-miR-6891-5p, hsa-miR-4271, hsa-miR-6780b-5p, hsa-miR-9-5p, hsa-miR-378a-3p, hsa-miR-4257, hsa-miR-1266-5p, hsa-miR-338-3p, hsa-miR-4725-3p, hsa-miR-4289, hsa-miR-34b-3p
